Organism: Canis lupus familiaris
Source: Gene Ontology annotations
Aspect: molecular function
Evidence codes: IEA electronic annotation

Genes annotated directly (1):
- BACH1 (BTB domain and CNC homolog 1): enables, IEA

Further genes annotated to more specific terms (57):
A0A8I3P1G5, ABHD2, AHR, AHRR, AR, ARNT, ESR1, ESR2, ESRRA, ESRRB, ESRRG, GPER1, HNF4A, HNF4G, LOC607038, NKX3-1, NR1D1, NR1D2, NR1H2, NR1H3, NR1H4, NR1I2, NR1I3, NR2C1, NR2C2,
NR2E1, NR2E3, NR2F6, NR3C1, NR3C2, NR4A1, NR4A2, NR4A3, NR5A1, NR5A2, NR6A1, OR51E2, PAQR7, PAQR8, PDE3A, PGR, PPARA, PPARD, PPARG, RARA, RARB, RARG, RORA, RORB, RORC,
RXRA, RXRB, RXRG, STAT3, THRA, THRB, VDR

GO term: ligand-modulated transcription factor activity
A DNA-binding transcription factor activity regulated by binding to a ligand and that modulates the transcription of specific genes and gene sets. Examples include the lac and trp repressors in E.coli and steroid hormone receptors.
Identifier: GO:0098531
Synonyms: direct ligand regulated sequence-specific DNA binding transcription factor activity; transcription factor activity, direct ligand regulated sequence-specific DNA binding
Parent terms: is a DNA-binding transcription factor activity
Child terms with annotated genes: nuclear receptor activity (57)
